ZFP30 (ZFP30 zinc finger protein)
Homo sapiens, ChEA3 tissue library, prostate

Content: genes co-expressed with the factor in samples of this tissue

Co-expressed genes (300):
ZNF573, ZNF568, ZNF320, DNAL1, ZNF566, ZNF780B, ZNF708, ZNF283, ZNF714, ZNF829, ZNF85, ZNF850, ZNF268, EFCAB11, PUS7L, ZNF100, ZFP14, ZNF43, SCAI, ZNF780A, RPGRIP1L, C17orf75, ZNF101, ZNF546, ZNF426,
TCEANC, ZNF570, ZNF675, HAUS3, CCDC171, ZBTB37, USP33, HYCC2, ZNF396, ZNF431, SLC35A3, ZNF542P, ANGEL2, ZNF254, CTD-2245F17.3, ZNF181, POLI, ZNF124, ZNF253, ZNF606, ZNF540, HACE1, ZNF776, ZNF429, ZNF790,
KRABD5, GDAP2, ZNF141, ZZZ3, ZNF674, ALG10B, ZNF321P, THAP6, ZNF527, ZNF347, SPP2, ZFP82, TCEANC2, NANOG, RP11-229P13.2, ZNF136, ZNF808, ZNF382, ATG10, FAM227A, ZNF234, MAPKAPK5, CRX, THUMPD1, ZNF225,
ZNF383, DPH6, ZNF470, SCAF11, ZNF844, ZNF208, GPALPP1, PCBD2, ZNF682, TMEM192, DLEU1, MED17, ZNF891, IYD, TRPM7, ZNF529, ZNF644, SPATA7, ZYG11B, ZNF33B, ZNF260, ZNF544, ZNF799, SENP7, PTGR2,
COX18, EPB41, ZNF563, ZNF557, TRDMT1, IFT81, ZNF610, CEP83, WDR31, ABRAXAS1, ZBTB8A, PGBD4, ZNF880, LIN28A, ZNF233, ZNF284, ZFYVE16, ZNF235, BRWD1, AK7, MRPL42, AGO1, TMEM266, CCDC186, SCN1A,
ZNF583, ZNF793, ATAD2B, TUT4, RBM41, ETFBKMT, ZNF667, AGO3, ZNF528, ZNF813, ZNF721, RP11-111M22.2, ZNF713, CCDC144CP, ZNF490, SNAPC3, TMEM105, TFAP4, DDI2, DNAJC24, ACTR3C, PCDHA10, ZNF493, IFT38, SLC60A2,
DPY19L3, MMS22L, ZNF280D, DCAF16, ZNF200, FBXO24, EPC1, MAGI3, MORN3, TTC21B, WHAMMP2, SECISBP2L, FRRS1L, MYSM1, ZNF549, MAN1A2, ZMYM4, TOR1AIP2, HYKK, TMEM116, PGBD2, STX17, CFAP97D1, CCDC157, ATCAY,
UPB1, ZNF665, ZNF480, ALG14, SFXN2, ZNF525, ZNF724, KLHL27, MYEF2, PCDHGA8, ZNF559, ZBTB8B, SLC25A53, MINDY2, SCG3, ZNF250, USF3, EEIG2, RP5-1000K24.2, METTL15, GPR137C, N4BP2, ZNF678, RP11-648O15.1, SLC13A4,
AC156455.2, KCNA7, AACS, CEP295, ZRANB3, USHBP1, ZNF169, ZNF619, ZNF611, FFAR2, AC005086.2, PDP2, NPAP1, RANBP17, ZNF736, ARID2, GS1-124K5.2, XPNPEP3, ZNF555, LRRC57, RO60, ZNF567, NMNAT1, CROCCP3, HOOK1,
USP15, ZNF737, SPATA17, TAOK1, DNAH7, DHODH, RPP14, ZNF716, ZNF726, CTC-281F24.3, CYP3A43, RUFY2, ZNF19, ZNF766, CARF, MLANA, GPATCH2, PDE6A, FBXO22, NKAP, ZNF44, ZDHHC17, ZNF677, PCDHB16, CTD-2192J16.17,
POLK, ZNF91, ZBTB44, EVI5, SMCHD1, POC1B, RP11-454F8.2, ZNF461, ERCC4, ZNF843, LRRC74B, PTBP2, PCCA, KIF6, EFCAB6, MDM2, SETDB2, IDO2, RPS6KL1, BCKDHB, IPO5P1, CTCFL, RP11-386I23.1, RP11-484L7.2, PLEKHM3,
ANKS1B, GTPBP10, DMAC2L, KANSL1L, PLEKHD1, GPLD1, ZNF430, ZNF442, NPFFR1, MEFV, GABPB2, CCT6B, LRRD1, ZNF264, ACBD7, TMEM161B, DISP2, LINC00680, NCBP3, RP11-44F14.1, TMEM67, FUT1, CABP4, CYB5R5, FGD4
